Set: Paraganglioma Of Head And Neck
Species: Homo sapiens
Database: Harmonizome dataset DisGeNET Gene-Disease Associations
Link: https://www.disgenet.org/browser/0/1/0/C1333944
Set type: disease
Association: gene-disease associations curated from genetic association studies
Measurement: genetic association by data aggregation from genome-wide association and other genetic association studies

Genes (19):
DLST FGF2 FH KIF1B MAX MDH2 PPARA RET SARDH SDHA SDHAF2 SDHB SDHC SDHD SDS SLC25A11 SORD TMEM127 VHL
